Curated Gene Ontology annotations of one organism
Evidence codes: EXP inferred from experiment; IDA direct assay; ISS sequence or structural similarity

RNA polymerase II CTD heptapeptide repeat kinase activity (molecular function, GO:0008353)
- CDK1 (Cyclin-dependent kinase 1): enables, ISS

cyclin-dependent protein serine/threonine kinase activity (molecular function, GO:0004693)
- CDK1: enables, ISS

protein serine kinase activity (molecular function, GO:0106310)
- CDK1: enables, ISS

G2/M transition of mitotic cell cycle (biological process, GO:0000086)
- CDK1: involved in, ISS

defense response to Gram-negative bacterium (biological process, GO:0050829)
- B5A9T0 (Dybowskin-2CDYb): involved in, ISS
- B5A9T1 (Dybowskin-2CDYa): involved in, IDA PMID:19539775
- B5A9S9 (Dybowskin-1CDYa): involved in, IDA PMID:19539775
- P0C5W7 (Brevinin-1DYb): involved in, IDA PMID:17688900
- B3VZU0 (Brevinin-1CDYa): involved in, IDA PMID:19539775
- B3VZU2 (Japonicin-1CDYa): involved in, IDA PMID:19539775
- B3VZU4 (Temporin-CDYb): involved in, IDA PMID:19539775
- B3VZU3 (Temporin-CDYa): involved in, ISS
- B3VZU1 (Brevinin-1CDYd): involved in, ISS

defense response to Gram-positive bacterium (biological process, GO:0050830)
- B5A9T0: involved in, ISS
- B5A9T1: involved in, IDA PMID:19539775
- B5A9S9: involved in, IDA PMID:19539775
- B3VZU5 (Temporin-CDYd): involved in, ISS
- B3VZU6 (Temporin-CDYe): involved in, IDA PMID:18601958; involved in, ISS
- P0C5W7: involved in, IDA PMID:17688900
- B3VZU0: involved in, IDA PMID:19539775
- B3VZU2: involved in, IDA PMID:19539775
- B3VZU4: involved in, IDA PMID:19539775
- B3VZU3: involved in, ISS
- B3VZU1: involved in, ISS

hemolysis in another organism (biological process, GO:0044179)
- B3VZU0: involved in, IDA PMID:19539775
- B3VZU4: involved in, IDA PMID:19539775

negative regulation of nitric-oxide synthase activity (biological process, GO:0051001)
- B3VZU6: involved in, IDA PMID:18601958

extracellular region (cellular component, GO:0005576)
- B5A9T0: located in, ISS
- B5A9T1: located in, IDA PMID:19539775; located in, ISS
- Q9IAU2 (Trp-8 progonadoliberin): located in, ISS
- B5A9S9: located in, IDA PMID:19539775
- B3VZU5: located in, ISS
- P86042 (Brevinin-2CDYb): located in, EXP PMID:19539775
- B3VZU6: located in, IDA PMID:18601958; located in, ISS
- P0C5W7: located in, IDA PMID:17688900
- B3VZU0: located in, IDA PMID:19539775
- B3VZU2: located in, ISS
- B3VZU4: located in, ISS
- B3VZU3: located in, ISS
- B3VZU1: located in, ISS

mitochondrial inner membrane (cellular component, GO:0005743)
- mt-cyb (Cytochrome b): located in, ISS

nucleus (cellular component, GO:0005634)
- CDK1: located in, ISS

Organism: Rana dybowskii
